Organism: Homo sapiens
Source: Gene Ontology annotations
Aspect: biological process
Further genes annotated only to more specific terms: 3018
Evidence codes: IDA direct assay

Genes annotated directly (1):
- PTH (parathyroid hormone): acts upstream of or within, IDA PMID:19723499

GO term: macromolecule biosynthetic process
The chemical reactions and pathways resulting in the formation of a macromolecule, any molecule of high relative molecular mass, the structure of which essentially comprises the multiple repetition of units derived, actually or conceptually, from molecules of low relative molecular mass.
Identifier: GO:0009059
Synonyms: biopolymer biosynthetic process; macromolecule anabolism; macromolecule biosynthesis; macromolecule formation; macromolecule synthesis
Parent terms: is a biosynthetic process; is a macromolecule metabolic process
Child terms with annotated genes: polysaccharide biosynthetic process (21); aminoglycan biosynthetic process (30); translation (466); translational elongation (65); glycoprotein biosynthetic process (266); gene expression (2632); lipoprotein biosynthetic process (34); hemoglobin biosynthetic process (4); integrin biosynthetic process (1); MHC class II biosynthetic process (1); nucleic acid biosynthetic process (1598); protein biosynthetic process (466); cytochrome biosynthetic process (1); maintenance of translational fidelity (8)
